GO term: positive regulation of intracellular estrogen receptor signaling pathway
Species: Sus scrofa
Database: Gene Ontology annotations
Description: Any process that activates or increases the frequency, rate or extent of the activity of an intracellular estrogen receptor signaling pathway.
Identifier: GO:0033148
Parent terms: is a positive regulation of intracellular steroid hormone receptor signaling pathway; is a regulation of intracellular estrogen receptor signaling pathway
Regulates: positively regulates estrogen receptor signaling pathway
Aspect: biological process
Evidence codes: IBA biological aspect of ancestor; IEA electronic annotation

Genes annotated directly (3):
- PAGR1 (PAXIP1 associated glutamate rich protein 1): involved in, IBA; IEA
- SRARP (steroid receptor associated and regulated protein): involved in, IBA; IEA
- FOXA1 (forkhead box A1): involved in, IEA
